GO0072108 positive regulation of mesenchymal to epithelial transition involved in metanephros morphogenesis
Rattus norvegicus, miEAA, miRWalk GO mature

microRNAs (1):
- rno-miR-494-3p
